GO term: interleukin-23 receptor activity
Species: Macaca mulatta
Database: Gene Ontology annotations
Description: Combining with interleukin-23 and transmitting the signal from one side of the membrane to the other to initiate a change in cell activity.
Identifier: GO:0042020
Synonyms: IL-23 receptor activity; IL-23R
Parent terms: is a cytokine receptor activity
Aspect: molecular function
Evidence codes: IBA biological aspect of ancestor; IEA electronic annotation

Genes annotated directly (2):
- IL12RB1 (interleukin 12 receptor subunit beta 1): contributes to, IEA
- IL23R (interleukin 23 receptor): contributes to, IBA; IEA
